Gene class: Mutator protein
Species: Homo sapiens
Database: Human Protein Atlas

Genes (3):
- POLK (DNA polymerase kappa)
- POLI (DNA polymerase iota)
- POLH (DNA polymerase eta)
